Curated Gene Ontology annotations of one organism
Evidence codes: ISS sequence or structural similarity

plastid (cellular component, GO:0009536)
- matK (Maturase): located in, ISS PMID:10588717

Organism: Oryza schlechteri
